# Rab33b

Organism: Mus musculus
Source: miEAA, miRTarBase mature

microRNAs (7):
- mmu-miR-7b-5p
- mmu-miR-509-5p
- mmu-miR-450b-3p
- mmu-miR-674-5p
- mmu-miR-125a-3p
- mmu-miR-3473d
- mmu-miR-17-5p
